Compound: riboflavin
Species: Homo sapiens
Database: Probes & Drugs

Targets (26):
- HSD17B10 (hydroxysteroid 17-beta dehydrogenase 10): biochemical pActivity 4.85
- RIBC: other
- MAPK1 (mitogen-activated protein kinase 1): biochemical pActivity 4.7
- MEN1 (menin 1): biochemical pActivity 5.2
- KMT2A (lysine methyltransferase 2A): biochemical pActivity 5.2
- MPO (myeloperoxidase): modulator
- CYP1A2 (cytochrome P450 family 1 subfamily A member 2): biochemical pActivity 5.1
- HPGD (15-hydroxyprostaglandin dehydrogenase): biochemical pActivity 4.95
- BRCA1 (BRCA1 DNA repair associated): biochemical pActivity 5.25
- HAT1 (histone acetyltransferase 1): cellular pActivity 4.7
- RECQL (RecQ like helicase): biochemical pActivity 4.4
- CYP3A4 (cytochrome P450 family 3 subfamily A member 4): biochemical pActivity 4.7
- LEF: biochemical pActivity 4.7
- CASP7 (caspase 7): biochemical pActivity 4.75
- FBXO3 (F-box protein 3): biochemical pActivity 5.1
- CYP2D6 (cytochrome P450 family 2 subfamily D member 6 (gene/pseudogene)): biochemical pActivity 4.9
- ALOX15 (arachidonate 15-lipoxygenase): biochemical pActivity 4.4
- KDM4E (lysine demethylase 4E): biochemical pActivity 5.15
- CYP2C19 (cytochrome P450 family 2 subfamily C member 19): biochemical pActivity 5.2
- ALDH1A1 (aldehyde dehydrogenase 1 family member A1): biochemical pActivity 5.0
- IMPA1 (inositol monophosphatase 1): biochemical pActivity 5.0
- TST (thiosulfate sulfurtransferase): biochemical pActivity 5.06
- RBBP7 (RB binding protein 7, chromatin remodeling factor): cellular pActivity 4.7
- CASP1 (caspase 1): biochemical pActivity 4.75
- GROS: biochemical pActivity 4.75
- GROL: biochemical pActivity 4.75
